# REACTOME_DNA_DOUBLE_STRAND_BREAK_RESPONSE

Organism: Homo sapiens
Source: MSigDB 2026.2.Hs, Reactome pathways

DNA Double Strand Break Response

Members (117):
- ABL1 (ABL proto-oncogene 1, non-receptor tyrosine kinase)
- ABRAXAS1 (abraxas 1, BRCA1 A complex subunit)
- ADRM1 (ADRM1 26S proteasome ubiquitin receptor)
- APBB1 (amyloid beta precursor protein binding family B member 1)
- ATM (ATM serine/threonine kinase)
- BABAM1 (BRISC and BRCA1 A complex member 1)
- BABAM2 (BRISC and BRCA1 A complex member 2)
- BAP1 (BRCA1 associated deubiquitinase 1)
- BARD1 (BRCA1 associated RING domain 1)
- BAZ1B (bromodomain adjacent to zinc finger domain 1B)
- BRCA1 (BRCA1 DNA repair associated)
- BRCC3 (BRCA1/BRCA2-containing complex subunit 3)
- CHEK2 (checkpoint kinase 2)
- CUL4A (cullin 4A)
- CUL4B (cullin 4B)
- DCAF8L1 (DDB1 and CUL4 associated factor 8 like 1)
- DCAF8L2 (DDB1 and CUL4 associated factor 8 like 2)
- DDB1 (damage specific DNA binding protein 1)
- EYA1 (EYA transcriptional coactivator and phosphatase 1)
- EYA2 (EYA transcriptional coactivator and phosphatase 2)
- EYA3 (EYA transcriptional coactivator and phosphatase 3)
- EYA4 (EYA transcriptional coactivator and phosphatase 4)
- H2AX (H2A.X variant histone)
- H2BC1 (H2B clustered histone 1)
- H2BC10 (H2B clustered histone 10)
- H2BC11 (H2B clustered histone 11)
- H2BC12 (H2B clustered histone 12)
- H2BC12L (H2B clustered histone 12 like)
- H2BC13 (H2B clustered histone 13)
- H2BC14 (H2B clustered histone 14)
- H2BC15 (H2B clustered histone 15)
- H2BC17 (H2B clustered histone 17)
- H2BC21 (H2B clustered histone 21)
- H2BC26 (H2B clustered histone 26)
- H2BC3 (H2B clustered histone 3)
- H2BC4 (H2B clustered histone 4)
- H2BC5 (H2B clustered histone 5)
- H2BC6 (H2B clustered histone 6)
- H2BC7 (H2B clustered histone 7)
- H2BC8 (H2B clustered histone 8)
- H2BC9 (H2B clustered histone 9)
- H3-4 (H3.4 histone, cluster member)
- H4C1 (H4 clustered histone 1)
- H4C11 (H4 clustered histone 11)
- H4C12 (H4 clustered histone 12)
- H4C13 (H4 clustered histone 13)
- H4C14 (H4 clustered histone 14)
- H4C15 (H4 clustered histone 15)
- H4C16 (H4 histone 16)
- H4C2 (H4 clustered histone 2)
- H4C3 (H4 clustered histone 3)
- H4C4 (H4 clustered histone 4)
- H4C5 (H4 clustered histone 5)
- H4C6 (H4 clustered histone 6)
- H4C8 (H4 clustered histone 8)
- H4C9 (H4 clustered histone 9)
- HERC2 (HECT and RLD domain containing E3 ubiquitin protein ligase 2)
- KAT5 (lysine acetyltransferase 5)
- KDM4A (lysine demethylase 4A)
- KDM4B (lysine demethylase 4B)
- KPNA2 (karyopherin subunit alpha 2)
- MAPK8 (mitogen-activated protein kinase 8)
- MDC1 (mediator of DNA damage checkpoint 1)
- MRE11 (MRE11 double strand break repair nuclease)
- NBN (nibrin)
- NSD2 (nuclear receptor binding SET domain protein 2)
- PHF6 (PHD finger protein 6)
- PIAS4 (protein inhibitor of activated STAT 4)
- PPP5C (protein phosphatase 5 catalytic subunit)
- PSMA1 (proteasome 20S subunit alpha 1)
- PSMA2 (proteasome 20S subunit alpha 2)
- PSMA3 (proteasome 20S subunit alpha 3)
- PSMA4 (proteasome 20S subunit alpha 4)
- PSMA5 (proteasome 20S subunit alpha 5)
- PSMA6 (proteasome 20S subunit alpha 6)
- PSMA7 (proteasome 20S subunit alpha 7)
- PSMB1 (proteasome 20S subunit beta 1)
- PSMB2 (proteasome 20S subunit beta 2)
- PSMB3 (proteasome 20S subunit beta 3)
- PSMB4 (proteasome 20S subunit beta 4)
- PSMB5 (proteasome 20S subunit beta 5)
- PSMB6 (proteasome 20S subunit beta 6)
- PSMB7 (proteasome 20S subunit beta 7)
- PSMC1 (proteasome 26S subunit, ATPase 1)
- PSMC2 (proteasome 26S subunit, ATPase 2)
- PSMC3 (proteasome 26S subunit, ATPase 3)
- PSMC4 (proteasome 26S subunit, ATPase 4)
- PSMC5 (proteasome 26S subunit, ATPase 5)
- PSMC6 (proteasome 26S subunit, ATPase 6)
- PSMD1 (proteasome 26S subunit, non-ATPase 1)
- PSMD11 (proteasome 26S subunit, non-ATPase 11)
- PSMD12 (proteasome 26S subunit, non-ATPase 12)
- PSMD13 (proteasome 26S subunit, non-ATPase 13)
- PSMD14 (proteasome 26S subunit, non-ATPase 14)
- PSMD2 (proteasome 26S subunit ubiquitin receptor, non-ATPase 2)
- PSMD3 (proteasome 26S subunit, non-ATPase 3)
- PSMD6 (proteasome 26S subunit, non-ATPase 6)
- PSMD7 (proteasome 26S subunit, non-ATPase 7)
- PSMD8 (proteasome 26S subunit, non-ATPase 8)
- RAD50 (RAD50 double strand break repair protein)
- RBX1 (ring-box 1)
- RNF168 (ring finger protein 168)
- RNF8 (ring finger protein 8)
- RPS27A (ribosomal protein S27a)
- SEM1 (SEM1 26S proteasome subunit)
- SMARCA5 (SNF2 related chromatin remodeling ATPase 5)
- SUMO1 (small ubiquitin like modifier 1)
- TP53 (tumor protein p53)
- TP53BP1 (tumor protein p53 binding protein 1)
- UBA52 (ubiquitin A-52 residue ribosomal protein fusion product 1)
- UBB (ubiquitin B)
- UBC (ubiquitin C)
- UBE2I (ubiquitin conjugating enzyme E2 I)
- UBE2N (ubiquitin conjugating enzyme E2 N)
- UBE2V2 (ubiquitin conjugating enzyme E2 V2)
- UBXN1 (UBX domain protein 1)
- UIMC1 (ubiquitin interaction motif containing 1)

Exact source: R-HSA-5693606
